Transcription factor: Prdm1 (PR domain containing 1, with ZNF domain)
Species: Mus musculus
Database: TransmiR v3, literature

Repressed microRNAs (1):
- mmu-let-7c: PMID 23298838
